spermatogenic failure 18
Homo sapiens, Alliance of Genome Resources disease annotations

A spermatogenic failure that is characterized by sperm flagellar morphological abnormalities that has material basis in homozygous or compound heterozygous mutation in the DNAH1 gene on chromosome 3p21.

Identifier: DOID:0070165
Synonyms: SPGF18
Parent terms: is a autosomal recessive disease; is a spermatogenic failure
Evidence codes: IAGP association of genotype and phenotype

Associated genes (1):
- DNAH1 (dynein axonemal heavy chain 1): implicated, IAGP
